Transcription factor: ZNF142 (zinc finger protein 142)
Species: Homo sapiens
Database: ChEA3, GTEx co-expression library
Content: the 300 genes whose expression follows the factor's most closely across GTEx samples

Co-expressed genes (300):
ZNF48, RPRD2, NEURL4, RPTOR, TAF6, ZNF446, CBX7, GLYR1, BCL9, MECP2, ZNF517, CAMTA2, IGSF9B, VPS11, HERC2, IRF2BP1, COG1, AJM1, CACTIN, GPATCH8, MEF2D, ZNF549, ZNF337, CHERP, BRD3,
UBOX5, ZNF777, LRRC14, SLC35E2A, ZNF500, ZNF425, ZNF74, KCNQ4, NRF1, KAT5, USP19, USP20, MAP2K7, BICRA, ZNF71, YES1, ZNF865, PRRC2B, SETD1B, ARMC8, SNX15, ZFYVE26, SLC38A1, TUBGCP4, PRR12,
PRUNE2, ZNF174, ATG16L1, ICE1, ZBTB45, SARM1, ANKRD52, ASH1L, MARF1, MCM3AP, ZNF324, PTCHD1, PELI3, ZNF740, PCIF1, ENTREP3, SYNPO2, ZNF362, MAZ, UBE4B, RPAP2, CLASP1, FIZ1, SUPT6H, ZC3H4,
ZNF335, KDM3B, TAB1, ABCC10, HCFC1, KCNMA1, DHPS, ZNF786, KIAA1614, GNRHR2, FOXJ2, SLC26A10P, ANKRD27, MBD5, HECTD4, SVIL, CAMK2G, EHBP1L1, ZNF747, TSTD2, TBC1D17, POLR3A, CROCCP3, TRAPPC9, ZNF785,
BICRAL, ZNF324B, TMCO1, SPEG, RNPS1, ZNF7, PPM1L, ARHGEF25, ZNF671, ZNF34, ZNF835, DCAF8, RBFOX2, GPATCH1, RXRB, ZNF407, KLHL22, ZNF510, NICN1, NFIC, PANK4, SATB1, DGKG, LINC01772, USP21,
TCOF1, MGRN1, SELENOF, TNRC18, RAB1A, SCAF1, ZNF316, CD2BP2, TTC28-AS1, VPS72, RNF31, NCOA6, DDX51, HERC1, ZNF282, NRDE2, C5orf15, DPF2, CTC1, CHD8, HSD17B12, PHF2, FNBP1, KBTBD4, PTCD1,
SPOUT1, NBEA, GGT7, NCAM1-AS1, KLC2, CREBBP, DPH1, ZNF133, ZNF620, JADE2, RERE, PRDM2, SRRD, TRIM3, SRCAP, NECTIN2, STRIP1, EXOC7, ZNF250, DBI, ERCC3, IRGQ, L3MBTL2, TRMT10B, FAXC,
INTS15, HNRNPUL2, MAU2, CALCOCO1, C22orf39, NSD1, PRDM11, RPAP1, CABIN1, CARHSP1, EPC1, ZNF594, ARFGAP2, E4F1, LRRC47, AMOTL1, GBF1, CUX1, THAP11, ILKAP, HINFP, MCM3AP-AS1, LRCH3, LINC00304, WDR24,
LSM11, VN1R1, CLIP1, NOL9, RTEL1, ACTR1A, RUSC2, PURB, MOB2, TNRC6C, SNHG21, MAML1, SP4, DTX3, ZBTB7A, RPS6KA5, CASP8AP2, DIP2C, KAT14, CDH15, ZNF593, PRMT7, PKD1, ITPR1, POU6F1,
MED22, MBNL1-AS1, MLLT1, FZD7, RBFOX3, TOB1-AS1, ULK1, FBXL18, ZNF37BP, WSCD2, CBLL1, DROSHA, NRG2, INPP5A, INPP4A, RTL5, HDAC4, ZNF554, ZSCAN21, KMT2A, DSTYK, DAD1, ZNF235, MICAL2, SMG1,
ZNF687, EZH1, TMEM219, L3MBTL1, ZNF585A, AMIGO1, DYNC1H1, PRPF6, NPIPA2, DOP1A, JRK, IGHMBP2, SLC24A5, ZNF579, SDR39U1, WDCP, UNKL, INO80, ALKBH4, PRDM10, ZNF592, NRXN3, USP24, MADD, KMT2D,
ZNF767P, PRCP, HEATR6, FAN1, DGCR8, MBLAC1, MYH11, ZNF134, ZNF382, TOB2, LINC01278, SYNM, KCNMB1, ACD, PRCC, CNNM3, DNAJB5, NCOR2, ZNF879, PYGO2, ZER1, LINC01797, SPSB3, SKOR1, CACNA1H
